Organism: Homo sapiens
Source: miEAA, GO Annotations indirect mature

microRNAs (8):
hsa-miR-151a-5p, hsa-miR-151b, hsa-miR-335-5p, hsa-miR-4256, hsa-miR-449b-3p, hsa-miR-4750-3p, hsa-miR-4786-3p, hsa-miR-505-5p

microRNA set: negative regulation of cell cycle process (GO:0010948)
